embryonic abdominal 7 neuromere
Drosophila melanogaster, Alliance of Genome Resources curated wild-type expression

Any embryonic neuromere (FBbt:00052717) that is part of some abdominal segment 7 (FBbt:00000028).

Identifier: FBbt:00001099
Parent terms: is a embryonic abdominal neuromere; part of embryonic abdominal segment 7

Genes expressed here (1):
- Ubx (Ultrabithorax): (embryonic stage 14, immunohistochemistry) PMID:2575066
